# CERF complex

Organism: Gallus gallus
Source: Gene Ontology annotations
Aspect: cellular component
Evidence codes: IBA biological aspect of ancestor; IEA electronic annotation

An ISWI complex that contains an ATPase subunit of the ISWI family (specifically SNF2L in mammals, which contain two ISWI homologs) and a CECR2 homolog. In mammals, CERF is involved in regulation of transcription from RNA polymerase II promoters.

Genes annotated directly (4):
- CECR2 (CECR2, histone acetyl-lysine reader): part of, IEA; IBA
- LUZP1 (leucine zipper protein 1): part of, IEA
- SMARCA5 (SWI/SNF related, matrix associated, actin dependent regulator of chromatin, subfamily a, member 5): part of, IEA
- SMARCA1 (SWI/SNF related, matrix associated, actin dependent regulator of chromatin, subfamily a, member 1): part of, IEA

Identifier: GO:0090537
Parent terms: is a ISWI-type complex
